GO term: adenosylselenohomocysteinase activity
Species: Mus musculus
Database: Gene Ontology annotations
Description: Catalysis of the reaction: Se-Adenosyl-L-selenohomocysteine + H2O = Adenosine + Selenohomocysteine.
Identifier: GO:0098604
Parent terms: is a trialkylsulfonium hydrolase activity
Aspect: molecular function
Evidence codes: IDA direct assay; IEA electronic annotation

Genes annotated directly (1):
- Ahcy (S-adenosylhomocysteine hydrolase): enables, IDA (part of selenium compound metabolic process) PMID:1711890; IEA
